microRNA set: Isg20l2
Species: Mus musculus
Database: miEAA, miRTarBase mature

microRNAs (16):
mmu-miR-10a-5p, mmu-miR-10b-5p, mmu-miR-1195, mmu-miR-1199-5p, mmu-miR-139-5p, mmu-miR-298-5p, mmu-miR-3082-5p, mmu-miR-3089-5p, mmu-miR-3109-3p, mmu-miR-339-5p, mmu-miR-665-3p, mmu-miR-706, mmu-miR-709, mmu-miR-759, mmu-miR-804, mmu-miR-876-5p
